Organism: Homo sapiens
Source: Harmonizome dataset HMDB Metabolites of Enzymes
Set type: metabolite
Association: protein-metabolite associations by manual literature curation
Measurement: association by literature curation

Genes (42):
- ABHD4 (abhydrolase domain containing 4, N-acyl phospholipase B)
- ATP10A (ATPase phospholipid transporting 10A (putative))
- ATP10B (ATPase phospholipid transporting 10B (putative))
- ATP10D (ATPase phospholipid transporting 10D (putative))
- ATP11A (ATPase phospholipid transporting 11A)
- ATP11B (ATPase phospholipid transporting 11B (putative))
- ATP11C (ATPase phospholipid transporting 11C (ATP11C blood group))
- ATP8A1 (ATPase phospholipid transporting 8A1)
- ATP8A2 (ATPase phospholipid transporting 8A2)
- ATP8B1 (ATPase phospholipid transporting 8B1)
- ATP8B2 (ATPase phospholipid transporting 8B2)
- ATP8B3 (ATPase phospholipid transporting 8B3)
- ATP8B4 (ATPase phospholipid transporting 8B4 (putative))
- ATP9A (ATPase phospholipid transporting 9A)
- CEPT1 (choline/ethanolamine phosphotransferase 1)
- NAPEPLD (N-acyl phosphatidylethanolamine phospholipase D)
- PEBP1 (phosphatidylethanolamine binding protein 1)
- PEBP4 (phosphatidylethanolamine binding protein 4)
- PEMT (phosphatidylethanolamine N-methyltransferase)
- PISD (phosphatidylserine decarboxylase)
- PLA2G10 (phospholipase A2 group X)
- PLA2G12B (phospholipase A2 group XIIB)
- PLA2G1B (phospholipase A2 group IB)
- PLA2G2D (phospholipase A2 group IID)
- PLA2G2E (phospholipase A2 group IIE)
- PLA2G2F (phospholipase A2 group IIF)
- PLA2G3 (phospholipase A2 group III)
- PLA2G4A (phospholipase A2 group IVA)
- PLA2G4B (phospholipase A2 group IVB)
- PLA2G5 (phospholipase A2 group V)
- PLA2G6 (phospholipase A2 group VI)
- PLD1 (phospholipase D1)
- PLD2 (phospholipase D2)
- PLD3 (phospholipase D family member 3)
- PLD4 (phospholipase D family member 4)
- PLSCR1 (phospholipid scramblase 1)
- PLSCR2 (phospholipid scramblase 2)
- PLSCR3 (phospholipid scramblase 3)
- PLSCR4 (phospholipid scramblase 4)
- PLSCR5 (phospholipid scramblase family member 5)
- PLTP (phospholipid transfer protein)
- SELENOI (selenoprotein I)

Set: PE(14:0/18:0)
Link: http://www.hmdb.ca/metabolites/HMDB08826
